# hsa-miR-3610

Organism: Homo sapiens
Source: Harmonizome dataset TargetScan Predicted Nonconserved microRNA Targets
Set type: microRNA
Association: target gene-microRNA associations predicted using nonconserved miRNA seed sequences
Measurement: association by computational motif search

Genes (44):
CDR2, SPTA1, SLC25A43, RBFA, ATP1A2, GIPC2, PLAAT5, PTDSS1, STYK1, SBSPON, BNIP3, FOXA2, RNF141, ATXN7L3, PARP8, GASK1B, CEP112, BPHL, PRKAR1A, KCNA1, VMA21, CALML4, FAM184B, MNS1, TERF2,
TECPR2, ITPKB, SMLR1, RANBP2, SSX4B, CYB5R5, SSX4, TMOD1, BOLL, TMEM105, FGD4, DNAJC21, RFX6, PABIR2, RCOR3, ZFR, PATJ, AMZ1, TBL1X

Link: http://www.targetscan.org/cgi-bin/targetscan/vert_70/targetscan.cgi?mirg=hsa-miR-3610
